GO term: protein ubiquitination
Species: Candida albicans SC5314
Database: Gene Ontology annotations
Description: The process in which one or more ubiquitin groups are added to a protein.
Identifier: GO:0016567
Synonyms: protein ubiquitinylation; protein ubiquitylation
Parent terms: is a protein modification by small protein conjugation
Child terms with annotated genes: protein polyubiquitination (30); protein monoubiquitination (9); protein autoubiquitination (2)
Aspect: biological process
Evidence codes: IBA biological aspect of ancestor; IEA electronic annotation; IGI genetic interaction; IMP mutant phenotype; ISS sequence or structural similarity

Genes annotated directly (3):
- NOT4 (CCR4-NOT core ubiquitin-protein ligase subunit): acts upstream of or within, ISS PMID:14702416 | involved in, IBA
- UBI3 (ubiquitin-ribosomal 40S subunit protein S31 fusion protein): acts upstream of or within, IGI with SGD:S000004157 PMID:11054822; ISS PMID:11054822 | involved in, IBA
- UBI4 (ubiquitin): acts upstream of or within, IGI with SGD:S000003962 PMID:12742065; IMP PMID:21269335; ISS PMID:8912164 | involved in, IBA

Genes annotated directly: acts upstream of or within, IEA (4):
CAALFM_C304790WA, CAALFM_C405250WA, CAALFM_C114170WA, PRP19

Genes annotated directly: involved in, IBA (22):
ATS1, CAALFM_C202520WA, CAALFM_C302410CA, CAALFM_C306040WA, CAALFM_C307380WA, CAALFM_C401290WA, CAALFM_C402960WA, CAALFM_C405340WA, CAALFM_C600260WA, CAALFM_C601350WA, CAALFM_CR00370WA, CAALFM_CR08650CA, CAALFM_CR09750CA, CAALFM_CR10610CA, CDC23, CDC27, CDC53, HRT1, RTT101, TIP120, UBA1, UBR1

Shown not to apply (1):
- RUB1 (NEDD8 family protein): involved in, IBA

Further genes annotated to more specific terms (30):
APC1, BUL1, BUL4, CAALFM_C100530CA, CAALFM_C100540CA, CAALFM_C107850CA, CAALFM_C206120CA, CAALFM_C302770CA, CAALFM_C304420WA, CAALFM_C304970CA, CAALFM_C305680WA, CAALFM_C306810WA, CAALFM_C400500WA, CAALFM_C401560CA, CAALFM_C405220CA, CAALFM_C500060CA, CAALFM_C604280WA, CAALFM_CR01170WA, CDC34, MMS2, PEX12, PEX4, RAD18, RAD6, TUP1,
UBC13, UBC15, UBC4, UBC7, UBC8
